mitotic actomyosin contractile ring assembly actin filament organization
Canis lupus familiaris, Gene Ontology annotations

Any actin filament organization that is involved in mitotic actomyosin contractile ring assembly.

Identifier: GO:1903479
Synonyms: actin filament organisation involved in contractile ring assembly involved in mitotic cytokinesis; actin filament organisation involved in mitotic actomyosin contractile ring assembly; actin filament organization involved in mitotic actomyosin contractile ring assembly
Parent terms: is a mitotic cell cycle process; is a actomyosin contractile ring assembly actin filament organization; part of mitotic actomyosin contractile ring assembly
Aspect: biological process
Evidence codes: IBA biological aspect of ancestor; IEA electronic annotation

Genes annotated directly (3):
- IQGAP1 (IQ motif containing GTPase activating protein 1): involved in, IEA
- IQGAP2 (IQ motif containing GTPase activating protein 2): involved in, IEA
- IQGAP3 (IQ motif containing GTPase activating protein 3): involved in, IBA; IEA
